Organism: Homo sapiens
Source: ChIP-Atlas target genes
Method: ChIP-seq peaks within 1 kb of the transcription start site, averaged over public experiments; at most 1,000 genes are listed

Genes ranked by mean peak score (246):
PAXBP1, PSMD9, HPD, MTRNR2L2, WDR74, RNF216, TEX19, POLR2J3, ITGB3BP, EFCAB7, LRP6, CCDC88C, STAT6, USP17L5, USP17L30, USP17L29, USP17L28, USP17L27, USP17L26, USP17L25, USP17L24, PSMB7, OPLAH, RBBP5, GBA1,
GABPB2, DHX40, SIRT4, MAGOHB, CASC3, RBL1, KDM3A, KDM5C, SETD1A, PAFAH2, RBM42, MTF2, NDUFS7, IFI44L, GTF2H4, BRWD1, SUPT7L, SLC4A1AP, ZNF571, ZNF540, GAGE2C, GAGE2B, GAGE2A, SLC35E2B, ATG101,
CDK12, SF3A3, ZNF383, TIMM9, KIAA0586, CPPED1, PIPOX, RFC1, LSR, VWA7, CDIPT, CCDC124, SAMD4B, R3HCC1, SNRPD1, DRG2, DYNC2I2, KDM3B, CDIP1, ZNF530, DNAJB4, ZNF335, MAP3K7, KMT5B, CMSS1,
MRPL40, HIRA, ZNF221, NCBP3, DDAH2, WDR36, UBE3C, ZKSCAN2, CALM2, HAUS5, KCTD9, CDCA2, LAMP1, ZNF829, ZNF568, ZNF260, IST1, DISP3, ZWILCH, SMIM8, RPL4, ZNF408, ARHGAP1, NME1-NME2, NME1,
ZNF576, IRGQ, SFSWAP, UBE3B, NRBF2, NPAS4, TOP3B, PPP1R7, PASK, MCOLN1, TIMM22, ZNF668, ZNF646, LIN37, TFPT, SPRYD7, PRPF31, STX16, SULT2B1, DPP9, ZNF566, ZNF594, PKD2L2, RPS14, PLEKHG2,
ARK2N, STX4, RFX1, KLHL12, VPS29, RAD9B, ERCC6L2, ADPGK, CCNC, USP30, TBL3, RTL10, GNB1L, ZNF524, FIZ1, RPL5, TMEM259, SLC33A1, LPIN3, CFAP20, GTF2H2C_2, GTF2H2, SARS2, RBSN, MRPS12,
ZBTB45, GLIS2, PSMD8, TMEM18, SNRNP35, TATDN3, NSL1, ZNF793, KIAA0319, VMA12, POLDIP2, LRRC59, DHX8, TJP3, MRPL54, APBA3, CCDC59, WHR1, RASA4B, NUF2, DXO, ZNF45, HEXA, DUS3L, TMED1,
H4C15, H4C14, ZNF564, ZCCHC4, ARL8B, ZNF629, LRRC34, AARS2, IPO11, ATF6, ZNF790, TRIP4, DNTTIP2, VPS33A, PROSER3, EIF2B3, ZNF527, PAF1, CWC25, C6orf89, BRF2, ANKRD13C, HASPIN, CFAP298-TCP10L, CFAP298,
TRAF6, TNPO3, RAG1, MAPKAPK5, PTCD1, LZTR1, KDM1A, CPSF4, CREM, COQ8B, VMAC, NDUFA11, GNAL, ECH1, AURKAIP1, PPP5D1P, EID2B, CALM3, PRR19, PAFAH1B3, ZNF461, ZNF283, WDR7, SMG7, MAPK14,
ZNF585B, MTRES1, C12orf57, KIF15, KIAA1143, CSDE1, ZFP30, SLC35B1, NOL11, DDX46, SET, RPTOR, PPIL2, RRN3, ARHGEF1, TRMT1, HLCS, DPP8, MAP3K10, KNL1, PDCD2L

Factor: ZNF174 (zinc finger protein 174)
